competitive fitness: decreased (part 16 of 27)
Saccharomyces cerevisiae S288C, Saccharomyces Genome Database phenotype annotations

The ability of a mutant strain to grow or survive under conditions of direct competition with wild type or other mutants.

Child terms with annotated genes: competitive fitness: decreased (ethanol) (1102); competitive fitness: decreased (nystatin) (126); competitive fitness: decreased (sodium chloride) (94); competitive fitness: decreased (galactose) (20); competitive fitness: decreased (glucitol) (15)

Genes whose perturbation gives this phenotype, continued:
- PUF6: null, homozygous diploid, competitive growth, YPD, Relative fitness score: 0.942 PMID:15716499; null, homozygous diploid, competitive growth, YPD (16 h) PMID:16738548; null, competitive growth, minimal medium, Relative fitness score: 0.88 PMID:18622397; 5 more
- PUP1: reduction of function, competitive growth, minimal medium, Relative fitness score: 0.925 PMID:18622397
- PUS1: null, competitive growth, minimal medium, Relative fitness score: 0.963 PMID:18622397; null, homozygous diploid, competitive growth, glycerol medium (YPG) PMID:23103169; null, homozygous diploid, competitive growth, rich medium (YPD) w/6% ethanol (ETH) PMID:23103169; 3 more
- PUS2: null, competitive growth, minimal medium, Relative fitness score: 0.988 PMID:18622397
- PUS4: null, competitive growth, minimal medium, Relative fitness score: 0.989 PMID:18622397; overexpression, competitive growth, decreased abundance within the barFLEX overexpression collection arrayed after 20 generations of poo PMID:23050238
- PUS5 (pseudouridine synthase PUS5): null, homozygous diploid, competitive growth, synthetic oak exudate medium (OAK) PMID:23103169
- PUS7: null, competitive growth, minimal medium, Relative fitness score: 0.964 PMID:18622397; null, homozygous diploid, competitive growth, YPD PMID:23103169; null, homozygous diploid, competitive growth, synthetic complete medium (SC) PMID:23103169; 1 more
- PUT2: null, competitive growth, minimal medium, Relative fitness score: 0.926 PMID:18622397; null, homozygous diploid, competitive growth, glycerol medium (YPG) PMID:23103169
- PUT4: null, systematic mutation set, synthetic medium (synthetic complete - thr medium) PMID:12140549; null, competitive growth, minimal medium, Relative fitness score: 0.998 PMID:18622397
- PWP1: reduction of function, competitive growth, minimal medium, Relative fitness score: 0.997 PMID:18622397
- PWP2: null, heterozygous diploid, competitive growth, YPD, Relative fitness score: 0.972 PMID:15716499
- PXA1: null, competitive growth, minimal medium, Relative fitness score: 0.997 PMID:18622397
- PXP1: null, competitive growth, minimal medium, Relative fitness score: 0.999 PMID:18622397; null, homozygous diploid, competitive growth, synthetic oak exudate medium (OAK) PMID:23103169
- PXP2: null, systematic mutation set, alkaline conditions (pH 8) PMID:12140549; null, systematic mutation set, synthetic medium (minimal +his/leu/ura medium) PMID:12140549; null, homozygous diploid, competitive growth, YPD PMID:23103169; 2 more
- PXP3: null, competitive growth, minimal medium, Relative fitness score: 0.974 PMID:18622397
- PYC1: null, homozygous diploid, competitive growth, rich medium (YPD) w/6% ethanol (ETH) PMID:23103169
- PYC2: null, competitive growth, minimal medium, Relative fitness score: 0.983 PMID:18622397
- PYP1: null, competitive growth, minimal medium, Relative fitness score: 0.985 PMID:18622397; null, homozygous diploid, competitive growth, synthetic complete medium (SC) PMID:23103169
- QCR10: null, competitive growth, minimal medium, Relative fitness score: 0.951 PMID:18622397; null, homozygous diploid, competitive growth, conditions that mimic Phase II of a batch fermentation (equi PMID:24040173
- QCR2 (ubiquinol--cytochrome-c reductase subunit 2): null, homozygous diploid, competitive growth, YPD, Relative fitness score: 0.872 PMID:15716499; null, competitive growth, minimal medium, Relative fitness score: 0.977 PMID:18622397; null, homozygous diploid, competitive growth, YPD PMID:23103169; 3 more
- QCR6: null, competitive growth, minimal medium, Relative fitness score: 0.968 PMID:18622397; null, homozygous diploid, competitive growth, YPD PMID:23103169; null, homozygous diploid, competitive growth, glycerol medium (YPG) PMID:23103169; 2 more
- QCR7: null, homozygous diploid, competitive growth, YPD, Relative fitness score: 0.761 PMID:15716499; null, homozygous diploid, competitive growth, YPD PMID:23103169; null, homozygous diploid, competitive growth, glycerol medium (YPG) PMID:23103169; 2 more
- QCR8: null, homozygous diploid, competitive growth, YPD PMID:23103169; null, homozygous diploid, competitive growth, glycerol medium (YPG) PMID:23103169; null, homozygous diploid, competitive growth, rich medium (YPD) w/6% ethanol (ETH) PMID:23103169; 1 more
- QCR9: null, competitive growth, minimal medium, Relative fitness score: 0.964 PMID:18622397; null, homozygous diploid, competitive growth, glycerol medium (YPG) PMID:23103169; null, homozygous diploid, competitive growth, rich medium (YPD) w/6% ethanol (ETH) PMID:23103169; 1 more
- QDR2 (cation transporter): null, homozygous diploid, competitive growth, rich medium (YPD) w/6% ethanol (ETH) PMID:23103169
- QDR3: null, competitive growth, minimal medium, Relative fitness score: 0.944 PMID:18622397
- QRI5: null, homozygous diploid, competitive growth, YPD PMID:23103169; null, homozygous diploid, competitive growth, glycerol medium (YPG) PMID:23103169; null, homozygous diploid, competitive growth, rich medium (YPD) w/6% ethanol (ETH) PMID:23103169; 1 more
- QRI7 (putative N(6)-L-threonylcarbamoyladenine synthase): null, homozygous diploid, competitive growth, glycerol medium (YPG) PMID:23103169
- RAD1: null, competitive growth, minimal medium, Relative fitness score: 0.965 PMID:18622397; null, homozygous diploid, competitive growth, rich medium (YPD) w/6% ethanol (ETH) PMID:23103169; null, homozygous diploid, competitive growth, synthetic oak exudate medium (OAK) PMID:23103169
- RAD10 (DNA repair protein RAD10): null, homozygous diploid, competitive growth, synthetic oak exudate medium (OAK) PMID:23103169
- RAD14: null, homozygous diploid, competitive growth, synthetic complete medium (SC) PMID:23103169; null, homozygous diploid, competitive growth, synthetic oak exudate medium (OAK) PMID:23103169
- RAD16: null, competitive growth, minimal medium, Relative fitness score: 0.998 PMID:18622397
- RAD17 (Rad17p): null, competitive growth, minimal medium, Relative fitness score: 0.989 PMID:18622397; null, homozygous diploid, competitive growth, rich medium (YPD) w/6% ethanol (ETH) PMID:23103169; null, homozygous diploid, competitive growth, synthetic complete medium (SC) PMID:23103169
- RAD18: null, homozygous diploid, competitive growth, YPD, Relative fitness score: 0.913 PMID:15716499; null, homozygous diploid, competitive growth, YPD (16 h) PMID:16738548; null, competitive growth, minimal medium, Relative fitness score: 0.854 PMID:18622397; 4 more
- RAD24: null, homozygous diploid, competitive growth, rich medium (YPD) w/6% ethanol (ETH) PMID:23103169; null, homozygous diploid, competitive growth, synthetic complete medium (SC) PMID:23103169
- RAD26: null, competitive growth, minimal medium, Relative fitness score: 0.983 PMID:18622397; overexpression, competitive growth, decreased abundance within the barFLEX overexpression collection arrayed after 20 generations of poo PMID:23050238
- RAD27: null, homozygous diploid, competitive growth, YPD, Relative fitness score: 0.914 PMID:15716499; null, homozygous diploid, competitive growth, YPD (16 h) PMID:16738548; null, competitive growth, minimal medium, Relative fitness score: 0.823 PMID:18622397; 4 more
- RAD30 (DNA-directed DNA polymerase eta): null, competitive growth, minimal medium, Relative fitness score: 0.993 PMID:18622397; null, homozygous diploid, competitive growth, synthetic oak exudate medium (OAK) PMID:23103169
- RAD33: null, competitive growth, minimal medium, Relative fitness score: 0.99 PMID:18622397; null, homozygous diploid, competitive growth, glycerol medium (YPG) PMID:23103169; null, homozygous diploid, competitive growth, rich medium (YPD) w/6% ethanol (ETH) PMID:23103169; 1 more
- RAD34: null, systematic mutation set, synthetic complete medium (SC) PMID:12140549; null, systematic mutation set, synthetic medium (synthetic complete - thr medium) PMID:12140549; null, competitive growth, minimal medium, Relative fitness score: 0.95 PMID:18622397
- RAD4: null, competitive growth, minimal medium, Relative fitness score: 0.957 PMID:18622397; null, homozygous diploid, competitive growth, synthetic complete medium (SC) PMID:23103169; null, homozygous diploid, competitive growth, synthetic oak exudate medium (OAK) PMID:23103169
- RAD5: null, homozygous diploid, competitive growth, YPD, Relative fitness score: 0.961 PMID:15716499; null, homozygous diploid, competitive growth, YPD (16 h) PMID:16738548; null, competitive growth, minimal medium, Relative fitness score: 0.854 PMID:18622397; 3 more
- RAD50: null, homozygous diploid, competitive growth, YPD, Relative fitness score: 0.819 PMID:15716499; null, homozygous diploid, competitive growth, YPD (16 h) PMID:16738548; null, competitive growth, minimal medium, Relative fitness score: 0.724 PMID:18622397; 5 more
- RAD51: null, homozygous diploid, competitive growth, YPD, Relative fitness score: 0.857 PMID:15716499; null, homozygous diploid, competitive growth, YPD (16 h) PMID:16738548; null, competitive growth, minimal medium, Relative fitness score: 0.789 PMID:18622397; 5 more
- RAD52: null, homozygous diploid, competitive growth, YPD, Relative fitness score: 0.889 PMID:15716499; null, competitive growth, minimal medium, Relative fitness score: 0.734 PMID:18622397; null, homozygous diploid, competitive growth, YPD PMID:23103169; 4 more
- RAD53: overexpression, competitive growth, decreased abundance within the barFLEX overexpression collection arrayed after 20 generations of poo PMID:23050238
- RAD54: null, homozygous diploid, competitive growth, YPD, Relative fitness score: 0.891 PMID:15716499; null, competitive growth, minimal medium, Relative fitness score: 0.846 PMID:18622397; null, homozygous diploid, competitive growth, YPD PMID:23103169; 4 more
- RAD55: null, homozygous diploid, competitive growth, YPD, Relative fitness score: 0.915 PMID:15716499; null, homozygous diploid, competitive growth, YPD (16 h) PMID:16738548; null, competitive growth, minimal medium, Relative fitness score: 0.831 PMID:18622397; 4 more
- RAD57: null, homozygous diploid, competitive growth, YPD, Relative fitness score: 0.895 PMID:15716499; null, homozygous diploid, competitive growth, YPD (16 h) PMID:16738548; null, competitive growth, minimal medium, Relative fitness score: 0.833 PMID:18622397; 5 more
- RAD59: null, competitive growth, minimal medium, Relative fitness score: 0.98 PMID:18622397; null, homozygous diploid, competitive growth, synthetic complete medium (SC) PMID:23103169
- RAD6: null, homozygous diploid, competitive growth, YPD, Relative fitness score: 0.884 PMID:15716499; null, competitive growth, minimal medium, Relative fitness score: 0.998 PMID:18622397; null, homozygous diploid, competitive growth, YPD PMID:23103169; 4 more
- RAD61: null, competitive growth, minimal medium, Relative fitness score: 0.941 PMID:18622397; null, homozygous diploid, competitive growth, YPD PMID:23103169; null, homozygous diploid, competitive growth, glycerol medium (YPG) PMID:23103169; 3 more
- RAD9: null, competitive growth, minimal medium, Relative fitness score: 0.996 PMID:18622397
- RAI1: null, homozygous diploid, competitive growth, YPD, Relative fitness score: 0.752 PMID:15716499; null, homozygous diploid, competitive growth, YPD PMID:23103169; null, homozygous diploid, competitive growth, glycerol medium (YPG) PMID:23103169; 3 more
- RAM1 (protein farnesyltransferase): null, homozygous diploid, competitive growth, YPD, Relative fitness score: 0.898 PMID:15716499; null, homozygous diploid, competitive growth, YPD PMID:23103169; null, homozygous diploid, competitive growth, glycerol medium (YPG) PMID:23103169; 3 more
- RAM2: reduction of function, competitive growth, minimal medium, Relative fitness score: 0.940 PMID:18622397
- RAP1: null, heterozygous diploid, competitive growth, YPD, Relative fitness score: 0.977 PMID:15716499; reduction of function, competitive growth, minimal medium, Relative fitness score: 0.976 PMID:18622397
- RAS2: null, homozygous diploid, competitive growth, rich medium (YPD) w/6% ethanol (ETH) PMID:23103169; null, homozygous diploid, competitive growth, synthetic oak exudate medium (OAK) PMID:23103169; null, homozygous diploid, competitive growth, conditions that mimic Phase II of a batch fermentation (equi PMID:24040173
- RAT1: null, homozygous diploid, competitive growth, YPD, Relative fitness score: 0.951 PMID:15716499; reduction of function, competitive growth, minimal medium, Relative fitness score: 0.984 PMID:18622397
- RAV1: null, competitive growth, minimal medium, Relative fitness score: 0.899 PMID:18622397; null, homozygous diploid, competitive growth, glycerol medium (YPG) PMID:23103169; null, homozygous diploid, competitive growth, rich medium (YPD) w/6% ethanol (ETH) PMID:23103169; 2 more
- RAV2: null, competitive growth, minimal medium, Relative fitness score: 0.935 PMID:18622397; null, homozygous diploid, competitive growth, glycerol medium (YPG) PMID:23103169; null, homozygous diploid, competitive growth, rich medium (YPD) w/6% ethanol (ETH) PMID:23103169; 2 more
- RAX1: null, competitive growth, minimal medium, Relative fitness score: 0.999 PMID:18622397
- RAX2: null, competitive growth, minimal medium, Relative fitness score: 0.998 PMID:18622397
- RBD2 (putative rhomboid protease RBD2): null, competitive growth, minimal medium, Relative fitness score: 0.999 PMID:18622397
- RBK1: null, competitive growth, minimal medium, Relative fitness score: 0.985 PMID:18622397; null, homozygous diploid, competitive growth, rich medium (YPD) w/6% ethanol (ETH) PMID:23103169; null, homozygous diploid, competitive growth, synthetic oak exudate medium (OAK) PMID:23103169
- RBL2: null, competitive growth, minimal medium, Relative fitness score: 0.975 PMID:18622397; null, homozygous diploid, competitive growth, glycerol medium (YPG) PMID:23103169; null, homozygous diploid, competitive growth, rich medium (YPD) w/6% ethanol (ETH) PMID:23103169; 2 more
- RBP95: null, competitive growth, minimal medium, Relative fitness score: 0.981 PMID:18622397; null, homozygous diploid, competitive growth, YPD PMID:23103169; null, homozygous diploid, competitive growth, rich medium (YPD) w/6% ethanol (ETH) PMID:23103169; 1 more
- RBS1: null, competitive growth, minimal medium, Relative fitness score: 0.997 PMID:18622397; overexpression, competitive growth, decreased abundance within the barFLEX overexpression collection arrayed after 20 generations of poo PMID:23050238
- RCE1: null, systematic mutation set, alkaline conditions (pH 8) PMID:12140549; null, homozygous diploid, competitive growth, synthetic complete medium (SC) PMID:23103169; null, homozygous diploid, competitive growth, conditions that mimic Phase II of a batch fermentation (equi PMID:24040173
- RCF1: null, competitive growth, minimal medium, Relative fitness score: 0.98 PMID:18622397; null, homozygous diploid, competitive growth, glycerol medium (YPG) PMID:23103169
- RCF2: null, competitive growth, minimal medium, Relative fitness score: 0.993 PMID:18622397; null, homozygous diploid, competitive growth, glycerol medium (YPG) PMID:23103169
- RCH1: null, competitive growth, minimal medium, Relative fitness score: 0.996 PMID:18622397; null, homozygous diploid, competitive growth, glycerol medium (YPG) PMID:23103169
- RCK1: null, competitive growth, minimal medium, Relative fitness score: 0.998 PMID:18622397
- RCM1: null, competitive growth, minimal medium, Relative fitness score: 0.993 PMID:18622397
- RCN1: null, systematic mutation set, alkaline conditions (pH 8) PMID:12140549; null, homozygous diploid, competitive growth, rich medium (YPD) w/6% ethanol (ETH) PMID:23103169; null, homozygous diploid, competitive growth, synthetic complete medium (SC) PMID:23103169
- RCN2: null, homozygous diploid, competitive growth, glycerol medium (YPG) PMID:23103169; null, homozygous diploid, competitive growth, synthetic oak exudate medium (OAK) PMID:23103169
- RCO1: null, competitive growth, minimal medium, Relative fitness score: 0.939 PMID:18622397; null, homozygous diploid, competitive growth, YPD PMID:23103169; null, homozygous diploid, competitive growth, rich medium (YPD) w/6% ethanol (ETH) PMID:23103169; 1 more
- RCR2: null, competitive growth, minimal medium, Relative fitness score: 0.998 PMID:18622397
- RCY1: null, systematic mutation set, alkaline conditions (pH 8) PMID:12140549; null, systematic mutation set, synthetic medium (minimal +his/leu/ura medium) PMID:12140549; null, homozygous diploid, competitive growth, YPD, Relative fitness score: 0.961 PMID:15716499; 6 more
- RDH54: null, competitive growth, minimal medium, Relative fitness score: 0.96 PMID:18622397; overexpression, competitive growth, decreased abundance within the barFLEX overexpression collection arrayed after 20 generations of poo PMID:23050238
- RDI1: null, competitive growth, minimal medium, Relative fitness score: 0.993 PMID:18622397; null, homozygous diploid, competitive growth, synthetic complete medium (SC) PMID:23103169
- RDR1: null, homozygous diploid, competitive growth, synthetic oak exudate medium (OAK) PMID:23103169
- RDS2: null, competitive growth, minimal medium, Relative fitness score: 0.947 PMID:18622397; null, homozygous diploid, competitive growth, synthetic complete medium (SC) PMID:23103169; null, homozygous diploid, competitive growth, conditions that mimic Phase II of a batch fermentation (equi PMID:24040173
- REA1: reduction of function, competitive growth, minimal medium, Relative fitness score: 0.999 PMID:18622397
- REC102: null, competitive growth, minimal medium, Relative fitness score: 0.836 PMID:18622397; null, homozygous diploid, competitive growth, synthetic oak exudate medium (OAK) PMID:23103169
- REC104: null, competitive growth, minimal medium, Relative fitness score: 0.978 PMID:18622397
- REC107: null, homozygous diploid, competitive growth, synthetic oak exudate medium (OAK) PMID:23103169
- REC114: null, competitive growth, minimal medium, Relative fitness score: 0.998 PMID:18622397
- REE1: null, competitive growth, minimal medium, Relative fitness score: 0.967 PMID:18622397
- REF2: null, homozygous diploid, competitive growth, YPD, Relative fitness score: 0.877 PMID:15716499; null, homozygous diploid, competitive growth, YPD (16 h) PMID:16738548; null, homozygous diploid, competitive growth, YPD PMID:23103169; 4 more
- REG1: null, homozygous diploid, competitive growth, YPD, Relative fitness score: 0.873 PMID:15716499; null, homozygous diploid, competitive growth, YPD (16 h) PMID:16738548; overexpression, competitive growth, decreased abundance within the barFLEX overexpression collection arrayed after 20 generations of poo PMID:23050238; 5 more
- REG2: null, competitive growth, minimal medium, Relative fitness score: 0.981 PMID:18622397
- REH1: null, homozygous diploid, competitive growth, YPD PMID:23103169
- REI1: null, heterozygous diploid, competitive growth, YPD, Relative fitness score: 0.96 PMID:15716499; null, homozygous diploid, competitive growth, YPD, Relative fitness score: 0.792 PMID:15716499; null, homozygous diploid, competitive growth, YPD (16 h) PMID:16738548; 7 more
- RER1: null, competitive growth, minimal medium, Relative fitness score: 0.991 PMID:18622397; null, homozygous diploid, competitive growth, glycerol medium (YPG) PMID:23103169; null, homozygous diploid, competitive growth, rich medium (YPD) w/6% ethanol (ETH) PMID:23103169
- RET2: reduction of function, competitive growth, minimal medium, Relative fitness score: 0.990 PMID:18622397
- RET3: reduction of function, competitive growth, minimal medium, Relative fitness score: 0.997 PMID:18622397
- REV1: null, competitive growth, minimal medium, Relative fitness score: 0.993 PMID:18622397
- REX2 (Rex2p): null, competitive growth, minimal medium, Relative fitness score: 0.973 PMID:18622397; null, homozygous diploid, competitive growth, glycerol medium (YPG) PMID:23103169
- REX4: null, competitive growth, minimal medium, Relative fitness score: 0.974 PMID:18622397; null, homozygous diploid, competitive growth, synthetic complete medium (SC) PMID:23103169; null, homozygous diploid, competitive growth, synthetic oak exudate medium (OAK) PMID:23103169
- RFA2: reduction of function, competitive growth, minimal medium, Relative fitness score: 0.985 PMID:18622397
- RFC2 (replication factor C subunit 2): reduction of function, competitive growth, minimal medium, Relative fitness score: 0.994 PMID:18622397
- RFC3: reduction of function, competitive growth, minimal medium, Relative fitness score: 0.997 PMID:18622397
- RFC4: reduction of function, competitive growth, minimal medium, Relative fitness score: 0.999 PMID:18622397
- RFC5: reduction of function, competitive growth, minimal medium, Relative fitness score: 0.999 PMID:18622397
- RFM1: null, competitive growth, minimal medium, Relative fitness score: 0.987 PMID:18622397; null, homozygous diploid, competitive growth, rich medium (YPD) w/6% ethanol (ETH) PMID:23103169
- RFU1: overexpression, competitive growth, decreased abundance within the barFLEX overexpression collection arrayed after 20 generations of poo PMID:23050238; null, homozygous diploid, competitive growth, synthetic oak exudate medium (OAK) PMID:23103169
- RFX1: null, competitive growth, minimal medium, Relative fitness score: 0.926 PMID:18622397; null, homozygous diploid, competitive growth, glycerol medium (YPG) PMID:23103169
- RGA1: null, competitive growth, minimal medium, Relative fitness score: 0.948 PMID:18622397; null, homozygous diploid, competitive growth, YPD PMID:23103169; null, homozygous diploid, competitive growth, glycerol medium (YPG) PMID:23103169; 1 more
- RGA2: overexpression, competitive growth, decreased abundance within the barFLEX overexpression collection arrayed after 20 generations of poo PMID:23050238
- RGD1: null, systematic mutation set, alkaline conditions (pH 8) PMID:12140549; null, homozygous diploid, competitive growth, synthetic complete medium (SC) PMID:23103169; null, homozygous diploid, competitive growth, synthetic oak exudate medium (OAK) PMID:23103169
- RGD3: null, competitive growth, minimal medium, Relative fitness score: 0.996 PMID:18622397
- RGI1: null, competitive growth, minimal medium, Relative fitness score: 0.999 PMID:18622397
- RGL1: null, homozygous diploid, competitive growth, glycerol medium (YPG) PMID:23103169; null, homozygous diploid, competitive growth, rich medium (YPD) w/6% ethanol (ETH) PMID:23103169; null, homozygous diploid, competitive growth, synthetic oak exudate medium (OAK) PMID:23103169
- RGM1 (Rgm1p): null, competitive growth, minimal medium, Relative fitness score: 0.983 PMID:18622397
- RGP1: null, homozygous diploid, competitive growth, YPD, Relative fitness score: 0.86 PMID:15716499; null, homozygous diploid, competitive growth, YPD (16 h) PMID:16738548
- RGT1: null, homozygous diploid, competitive growth, glycerol medium (YPG) PMID:23103169
- RGT2: null, competitive growth, minimal medium, Relative fitness score: 0.976 PMID:18622397
- RHB1: null, competitive growth, minimal medium, Relative fitness score: 0.995 PMID:18622397; null, homozygous diploid, competitive growth, rich medium (YPD) w/6% ethanol (ETH) PMID:23103169; null, homozygous diploid, competitive growth, synthetic oak exudate medium (OAK) PMID:23103169
- RHO2 (Rho family GTPase RHO2): null, homozygous diploid, competitive growth, synthetic oak exudate medium (OAK) PMID:23103169
- RHO4: null, homozygous diploid, competitive growth, synthetic oak exudate medium (OAK) PMID:23103169
- RIA1: reduction of function, competitive growth, minimal medium, Relative fitness score: 0.999 PMID:18622397
- RIB1: null, homozygous diploid, competitive growth, YPD, Relative fitness score: 0.933 PMID:15716499
- RIB3: reduction of function, competitive growth, minimal medium, Relative fitness score: 0.995 PMID:18622397
- RIB5: reduction of function, competitive growth, minimal medium, Relative fitness score: 0.992 PMID:18622397
- RIB7: reduction of function, competitive growth, minimal medium, Relative fitness score: 0.994 PMID:18622397
- RIC1: null, homozygous diploid, competitive growth, YPD, Relative fitness score: 0.906 PMID:15716499; null, homozygous diploid, competitive growth, YPD (16 h) PMID:16738548; null, homozygous diploid, competitive growth, YPD PMID:23103169; 4 more
- RIE1: overexpression, competitive growth, decreased abundance within the barFLEX overexpression collection arrayed after 20 generations of poo PMID:23050238; null, homozygous diploid, competitive growth, glycerol medium (YPG) PMID:23103169
- RIF1: null, competitive growth, minimal medium, Relative fitness score: 0.986 PMID:18622397
- RIF2: null, competitive growth, minimal medium, Relative fitness score: 0.998 PMID:18622397; overexpression, competitive growth, decreased abundance within the barFLEX overexpression collection arrayed after 20 generations of poo PMID:23050238
- RIM1: null, homozygous diploid, competitive growth, YPD, Relative fitness score: 0.862 PMID:15716499; null, competitive growth, minimal medium, Relative fitness score: 0.974 PMID:18622397; null, homozygous diploid, competitive growth, YPD PMID:23103169; 4 more
- RIM101: null, competitive growth, minimal medium, Relative fitness score: 0.881 PMID:18622397; null, homozygous diploid, competitive growth, glycerol medium (YPG) PMID:23103169; null, homozygous diploid, competitive growth, synthetic complete medium (SC) PMID:23103169
- RIM11: null, competitive growth, minimal medium, Relative fitness score: 0.978 PMID:18622397; null, homozygous diploid, competitive growth, glycerol medium (YPG) PMID:23103169; null, homozygous diploid, competitive growth, synthetic complete medium (SC) PMID:23103169
- RIM13: null, competitive growth, minimal medium, Relative fitness score: 0.923 PMID:18622397
- RIM15: null, homozygous diploid, competitive growth, YPD PMID:23103169; null, homozygous diploid, competitive growth, rich medium (YPD) w/6% ethanol (ETH) PMID:23103169; null, homozygous diploid, competitive growth, synthetic oak exudate medium (OAK) PMID:23103169
- RIM2: reduction of function, competitive growth, minimal medium, Relative fitness score: 0.999 PMID:18622397
- RIM21: null, competitive growth, minimal medium, Relative fitness score: 0.889 PMID:18622397
- RIM4: null, systematic mutation set, synthetic complete medium (SC) PMID:12140549
- RIM8: null, competitive growth, minimal medium, Relative fitness score: 0.893 PMID:18622397; null, homozygous diploid, competitive growth, glycerol medium (YPG) PMID:23103169; null, homozygous diploid, competitive growth, rich medium (YPD) w/6% ethanol (ETH) PMID:23103169; 1 more
- RIM9: null, competitive growth, minimal medium, Relative fitness score: 0.891 PMID:18622397; null, homozygous diploid, competitive growth, glycerol medium (YPG) PMID:23103169; null, homozygous diploid, competitive growth, rich medium (YPD) w/6% ethanol (ETH) PMID:23103169
- RIO1: reduction of function, competitive growth, minimal medium, Relative fitness score: 0.996 PMID:18622397
- RIO2: reduction of function, competitive growth, minimal medium, Relative fitness score: 0.977 PMID:18622397
- RIP1: null, homozygous diploid, competitive growth, YPD, Relative fitness score: 0.937 PMID:15716499; null, homozygous diploid, competitive growth, YPD PMID:23103169; null, homozygous diploid, competitive growth, glycerol medium (YPG) PMID:23103169; 3 more
- RIT1: null, homozygous diploid, competitive growth, YPD PMID:23103169; null, homozygous diploid, competitive growth, rich medium (YPD) w/6% ethanol (ETH) PMID:23103169; null, homozygous diploid, competitive growth, synthetic oak exudate medium (OAK) PMID:23103169
- RIX1: reduction of function, competitive growth, minimal medium, Relative fitness score: 0.986 PMID:18622397
- RKI1: reduction of function, competitive growth, minimal medium, Relative fitness score: 0.996 PMID:18622397
- RKM1: null, homozygous diploid, competitive growth, YPD, Relative fitness score: 0.97 PMID:15716499; null, homozygous diploid, competitive growth, YPD (16 h) PMID:16738548; null, competitive growth, minimal medium, Relative fitness score: 0.972 PMID:18622397
- RKM2: null, competitive growth, minimal medium, Relative fitness score: 0.997 PMID:18622397
- RKM3: null, competitive growth, minimal medium, Relative fitness score: 0.932 PMID:18622397; overexpression, competitive growth, decreased abundance within the barFLEX overexpression collection arrayed after 20 generations of poo PMID:23050238
- RKM4: null, competitive growth, minimal medium, Relative fitness score: 0.981 PMID:18622397; null, homozygous diploid, competitive growth, rich medium (YPD) w/6% ethanol (ETH) PMID:23103169; null, homozygous diploid, competitive growth, synthetic complete medium (SC) PMID:23103169; 1 more
- RKR1: null, competitive growth, minimal medium, Relative fitness score: 0.986 PMID:18622397; null, homozygous diploid, competitive growth, rich medium (YPD) w/6% ethanol (ETH) PMID:23103169; null, homozygous diploid, competitive growth, synthetic complete medium (SC) PMID:23103169
- RLF2: null, homozygous diploid, competitive growth, YPD, Relative fitness score: 0.946 PMID:15716499; null, competitive growth, minimal medium, Relative fitness score: 0.883 PMID:18622397; overexpression, competitive growth, decreased abundance within the barFLEX overexpression collection arrayed after 20 generations of poo PMID:23050238; 4 more
- RLM1: null, competitive growth, minimal medium, Relative fitness score: 0.99 PMID:18622397; null, homozygous diploid, competitive growth, synthetic complete medium (SC) PMID:23103169; null, homozygous diploid, competitive growth, synthetic oak exudate medium (OAK) PMID:23103169
- RLP24: null, heterozygous diploid, competitive growth, YPD, Relative fitness score: 0.942 PMID:15716499; reduction of function, competitive growth, minimal medium, Relative fitness score: 0.924 PMID:18622397
- RLP7 (Rlp7p): reduction of function, competitive growth, minimal medium, Relative fitness score: 0.939 PMID:18622397
- RMD1 (Rmd1p): null, systematic mutation set, alkaline conditions (pH 8) PMID:12140549; null, competitive growth, minimal medium, Relative fitness score: 0.98 PMID:18622397; null, homozygous diploid, competitive growth, YPD PMID:23103169; 3 more
- RMD5: null, competitive growth, minimal medium, Relative fitness score: 0.951 PMID:18622397; null, homozygous diploid, competitive growth, glycerol medium (YPG) PMID:23103169; null, homozygous diploid, competitive growth, rich medium (YPD) w/6% ethanol (ETH) PMID:23103169; 1 more
